Organism: Homo sapiens
Source: Probes & Drugs

Targets (7):
- HTT (huntingtin): biochemical pActivity 6.1
- ALDH1A1 (aldehyde dehydrogenase 1 family member A1): biochemical pActivity 5.45
- AMPC: biochemical pActivity 5.5
- HSD17B10 (hydroxysteroid 17-beta dehydrogenase 10): biochemical pActivity 5.5
- LMNA (lamin A/C): biochemical pActivity 4.75
- ATM (ATM serine/threonine kinase): biochemical pActivity 4.4
- HPGD (15-hydroxyprostaglandin dehydrogenase): biochemical pActivity 5.5

Compound: PD233229
